Organism: Mus musculus
Source: Gene Ontology annotations
Aspect: biological process
Evidence codes: IGI genetic interaction; IMP mutant phenotype

Genes annotated directly (8):
- Bmp5 (bone morphogenetic protein 5): involved in, IGI with Bmp7 PMID:10079236
- Bmp7 (bone morphogenetic protein 7): involved in, IGI with Bmp5 PMID:10079236
- Nfatc1 (nuclear factor of activated T cells, cytoplasmic, calcineurin dependent 1): acts upstream of or within, IMP PMID:9515963
- Nog (noggin): involved in, IMP PMID:17218603
- Notch1 (notch 1): involved in, IMP PMID:20890042
- S1pr1 (sphingosine-1-phosphate receptor 1): involved in, IMP PMID:21668976
- Sos1 (SOS Ras/Rac guanine nucleotide exchange factor 1): acts upstream of or within, IMP PMID:9030684
- Tgfbr3 (transforming growth factor, beta receptor III): involved in, IMP PMID:12773577

Further genes annotated to more specific terms (28):
- Adamts1 (ADAM metallopeptidase with thrombospondin type 1 motif 1)
- Adgrg6 (adhesion G protein-coupled receptor G6)
- Bmp10 (bone morphogenetic protein 10)
- Bmpr1a (bone morphogenetic protein receptor, type 1A)
- Cav3 (caveolin 3)
- Ccm2l (cerebral cavernous malformation 2-like)
- Chd7 (chromodomain helicase DNA binding protein 7)
- Dll4 (delta like canonical Notch ligand 4)
- Egln1 (egl-9 family hypoxia-inducible factor 1)
- Eng (endoglin)
- Fhl2 (four and a half LIM domains 2)
- Fkbp1a (FK506 binding protein 1a)
- Foxh1 (forkhead box H1)
- Heg1 (heart development protein with EGF-like domains 1)
- Hey1 (hairy/enhancer-of-split related with YRPW motif 1)
- Hey2 (hairy/enhancer-of-split related with YRPW motif 2)
- Med1 (mediator complex subunit 1)
- Nkx2-5 (NK2 homeobox 5)
- Nrg1 (neuregulin 1)
- Ovol2 (ovo like zinc finger 2)
- Rbp4 (retinol binding protein 4, plasma)
- Rbpj (recombination signal binding protein for immunoglobulin kappa J region)
- Smarca4 (SWI/SNF related, matrix associated, actin dependent regulator of chromatin, subfamily a, member 4)
- Srf (serum response factor)
- Tek (TEK receptor tyrosine kinase)
- Tgfb2 (transforming growth factor, beta 2)
- Tgfbr1 (transforming growth factor, beta receptor I)
- Ube4b (ubiquitination factor E4B)

GO term: heart trabecula morphogenesis
The process of shaping a trabecula in the heart. A trabecula is a small, often microscopic, tissue element in the form of a small beam, strut or rod, which generally has a mechanical function. Trabecula are usually but not necessarily, composed of dense collagenous tissue.
Identifier: GO:0061384
Parent terms: is a trabecula morphogenesis
Child terms with annotated genes: ventricular trabecula myocardium morphogenesis (17); heart trabecula formation (15)
